nhr-237 (NR LBD domain-containing protein)
Caenorhabditis elegans, TFLink, small- and large-scale evidence

Targets (434):
rpl-3, eif-3.E, rps-27A, vps-32.1, czw-1, pfs-2, supr-1, nra-2, cel-1, eif-3.J, hex-3, nspc-17, cct-8, tmed-10, frg-1, taf-11.3, col-2, pas-4, gex-3, tim-1, clsp-1, mif-3, cap-2, cbp-1, imb-1,
klc-1, sco-1, rsp-6, tomm-20, sec-3, edc-4, sip-1, gtsf-1, ufd-3, jmjd-1.2, sym-4, pcn-1, let-630, rpb-11, ubr-4, pabp-2, zipt-9, rps-29, cdk-5, sly-1, kgb-1, gmps-1, glit-1, iff-2, col-38,
ekl-4, wip-1, ftt-2, cox-14, nfx-1, evl-14, prp-19, vha-8, swsn-3, epn-1, pph-4.1, atp-1, rps-3A, rheb-1, sec-24.1, lin-46, vps-37, mrps-28, rpl-11.2, ints-4, lin-35, sur-2, pqn-21, rpl-36A, cyc-2.1,
efl-1, umps-1, smg-8, dpy-23, sup-35, ppm-1.A, rsl-24D1, cct-1, lin-9, rbg-3, top-2, mec-6, vps-51, wve-1, dnsn-1, atp-2, ile-2, dao-5, eef-2, mcd-1, ttc-37, rpl-39, emb-1, lin-38, rpl-18A,
gpap-1, swp-1, brc-1, mdt-19, klp-18, jun-1, fipr-17, glr-6, npp-6, dnj-13, tag-281, rpl-37A, trap-3, ddp-1, rps-26, imb-3, scc-1, ppm-1.G, unc-16, serp-1.1, mog-4, vha-12, atad-3, rme-4, thoc-7,
skn-1, wht-3, dad-1, rab-7, hrpu-1, rbm-39, ikke-1, rab-5, ndk-1, ubq-2, cox-6B, set-16, dot-1.1, drr-2, cye-1, cyc-1, mrps-7, dagl-2, aps-3, rsp-7, wdr-46, adr-1, asb-2, hcp-6, rpl-7A,
mtcu-2, tba-2, lin-7, npp-14, nrde-2, vig-1, btbd-10, wee-1.3, mrpl-17, epc-1, rde-4, simr-1, cox-5A, sqd-1, taf-4, rps-13, snr-4, cnk-1, knl-1, rpl-13, dld-1, asg-2, pqn-59, cpsf-1, rpl-31,
rpl-12, htz-1, agt-2, rab-11.1, fbxb-58, cox-5B, ssb-1, nhr-47, orc-5, sre-23, rsp-3, rpl-32, uggt-1, ska-3, usp-39, hsp-90, ntl-11, hinf-1, rpl-41.2, atp-3, jhdm-1, prx-19, rsr-1, nucb-1, npp-8,
kin-14, rpl-17, rbd-1, cyb-1, rpn-9, unc-85, rfp-1, mrg-1, rpn-11, rpl-19, rpl-35A, rpl-7, trap-2, rps-4, acin-1, nsf-1, scc-2, let-70, alg-5, pafo-1, mig-5, rpa-2, pfd-1, rps-28, eif-3.C,
rps-3, rps-23, rpl-15, snpc-3.4, hat-1, larp-1, hrpu-2, sam-4, har-1, sec-61.G, ndc-80, wapl-1, eef-1G, apb-1, nhx-5, rfc-4, npp-19, chk-1, tag-340, attf-2, hsr-9, taf-12, cyn-3, dnj-11, cct-7,
cdc-6, ins-39, snr-2, lin-54, rpl-29, rpl-18, pbs-1, pdhk-2, mes-2, rps-14, pbs-3, bag-1, dpf-3, hlh-11, tasp-1, cox-6A, spc-1, icd-2, plrg-1, rpl-36, cogc-2, farl-11, mcrs-1, mrpl-37, rpn-3,
rps-15, misc-1, mrpl-45, unc-40, mrps-21, aipl-1, rpl-5, atx-2, smu-1, tag-280, eef-1B.2, mrck-1, sti-1, ubxn-2, syf-2, spk-1, dcp-66, set-21, nrde-4, ndx-6, sas-6, dpm-3, dnj-19, cdc-48.1, nmat-2,
mex-1, hmgs-1, ztf-7, hsp-110, mtm-3, mrpl-55, aakg-5, lin-53, rps-12, cup-14, dnj-9, ntl-2.1, spd-5, nhl-2, cept-2, nbet-1, snr-6, ctf-4, dnj-14, rpl-23, mek-5, lig-4, cox-4, zyg-1, rpb-3,
enpl-1, rpl-38, rps-15A, imp-2, his-1, pqn-41, ceh-38, exos-8, ain-1, nuo-1, sri-5, cls-2, npp-3, ech-5, cct-6, ran-5, rab-18, rpl-22, ego-2, lem-4, spas-1, rpl-35, nhr-256, fbxa-90, fau-1,
ify-1, wwp-1, snt-2, sgt-1, rpl-4, egl-30, rps-20, alh-9, ccz-1, mrpl-28, uev-1, malt-1, vps-25, sor-3, cgh-1, pinn-1, ccdc-47, vdac-1, dnj-12, hrpa-1, fbxb-85, zip-4, par-2, agl-1, unc-23,
tos-1, cJTB-like, pbs-7, vbh-1, pcaf-1, snrp-40.1, mrpl-49, set-26, egg-5, rpsa-1, eel-1, rps-19, akap-17A, clu-1, ttc-7, jtr-1, rpl-28, ruvb-2, his-3, abcf-2, haf-3, scpl-3, sec-61.B, tmem-107, rpn-5,
slrp-1, puf-9, zwl-1, tbc-14, hsp-6, ifet-1, cdk-7, spcs-2, npp-7, acs-19, fbxa-37, nol-58, polh-1, kel-3, ant-1.1, rpl-6, tub-2, rps-24, mtx-1, pqn-51, eef-1A.1, rbc-2, hsp-60, eif-3.B, ahsa-1,
kbp-4, pola-1, dcn-1, tag-65, dnj-28, bet-2, icd-1, tre-1, urm-1
